Compound: COLFORSIN
Species: Homo sapiens
Database: Probes & Drugs

Targets (43):
- ABCB1 (ATP binding cassette subfamily B member 1): cellular pActivity 4.1
- ADCY1 (adenylate cyclase 1): biochemical pActivity 6.84
- ADCY10 (adenylate cyclase 10): activator
- ADCY2 (adenylate cyclase 2): activator
- ADCY3 (adenylate cyclase 3): activator
- ADCY4 (adenylate cyclase 4): activator
- ADCY5 (adenylate cyclase 5): activator
- ADCY6 (adenylate cyclase 6): activator
- ADCY7 (adenylate cyclase 7): activator
- ADCY8 (adenylate cyclase 8): cellular pActivity 7.03
- ADCY9 (adenylate cyclase 9): activator
- ADRA1A (adrenoceptor alpha 1A): cellular pActivity 5.46
- ADRA2A (adrenoceptor alpha 2A): cellular pActivity 5.37
- CFTR (CF transmembrane conductance regulator): inhibitor
- CHRM2 (cholinergic receptor muscarinic 2): cellular pActivity 5.34
- CREBBP (CREB binding lysine acetyltransferase): activator
- HTR1A (5-hydroxytryptamine receptor 1A): cellular pActivity 5.92
- HTR2A (5-hydroxytryptamine receptor 2A): cellular pActivity 4.75
- KCNMA1 (potassium calcium-activated channel subfamily M alpha 1): activator
- KCNMB1 (potassium calcium-activated channel subfamily M regulatory beta subunit 1): activator
- KCNMB2 (potassium calcium-activated channel subfamily M regulatory beta subunit 2): activator
- KCNMB3 (potassium calcium-activated channel subfamily M regulatory beta subunit 3): activator
- KCNMB4 (potassium calcium-activated channel subfamily M regulatory beta subunit 4): activator
- KCNN1 (potassium calcium-activated channel subfamily N member 1): activator
- KCNN2 (potassium calcium-activated channel subfamily N member 2): activator
- KCNN3 (potassium calcium-activated channel subfamily N member 3): activator
- KCNN4 (potassium calcium-activated channel subfamily N member 4): activator
- KMT2A (lysine methyltransferase 2A): biochemical pActivity 5.0
- MAPK1 (mitogen-activated protein kinase 1): activator
- MAPK15 (mitogen-activated protein kinase 15): activator
- MAPK3 (mitogen-activated protein kinase 3): activator
- MAPK4 (mitogen-activated protein kinase 4): activator
- MAPK6 (mitogen-activated protein kinase 6): activator
- MAPK7 (mitogen-activated protein kinase 7): activator
- MUC2 (mucin 2, oligomeric mucus/gel-forming): activator
- NR0B1 (nuclear receptor subfamily 0 group B member 1): cellular pActivity 5.76
- NR1I2 (nuclear receptor subfamily 1 group I member 2): biochemical pActivity 4.85; cellular pActivity 5.57
- RXFP1 (relaxin family peptide receptor 1): cellular pActivity 7.33
- SCN1A (sodium voltage-gated channel alpha subunit 1): biochemical pActivity 4.22
- SCN2A (sodium voltage-gated channel alpha subunit 2): biochemical pActivity 4.22
- SCN3A (sodium voltage-gated channel alpha subunit 3): biochemical pActivity 4.22
- SERPINE1 (serpin family E member 1): inhibitor
- SLC2A1 (solute carrier family 2 member 1): biochemical pActivity 5.3
